GAB1 (Saccharomyces cerevisiae): relations recorded in curated interaction databases

GAB1 interacts with CCR4 (BioGRID) [PMID 29158339]; NAB2 (BioGRID) [PMID 19840948]; NAF1 (IntAct) [PMID 14690591].